GO term: negative regulation of Rho protein signal transduction
Species: Xenopus tropicalis
Database: Gene Ontology annotations
Description: Any process that stops, prevents, or reduces the frequency, rate or extent of Rho protein signal transduction.
Identifier: GO:0035024
Synonyms: down regulation of Rho protein signal transduction; down-regulation of Rho protein signal transduction; downregulation of Rho protein signal transduction
Parent terms: is a regulation of Rho protein signal transduction; is a negative regulation of small GTPase mediated signal transduction
Regulates: negatively regulates Rho protein signal transduction
Aspect: biological process
Evidence codes: IBA biological aspect of ancestor; ISS sequence or structural similarity

Genes annotated directly (6):
- rasip1 (Ras interacting protein 1): involved in, IBA
- ccdc125 (coiled-coil domain containing 125): involved in, IBA
- cul3 (cullin 3): acts upstream of or within, ISS
- tnfaip1 (TNF alpha induced protein 1): acts upstream of or within, ISS | involved in, IBA
- flcn (folliculin): acts upstream of or within, ISS
- kctd10 (potassium channel tetramerization domain containing 10): involved in, IBA
